Organism: Homo sapiens
Source: Harmonizome dataset CCLE Cell Line Gene Mutation Profiles
Set type: cell line
Association: gene-cell line associations by mutation of gene in cell line
Measurement: gene mutation by hybrid capture sequencing

Genes (82):
MAP2K1, PRKG1, UBE3B, PAX3, AAK1, GATA1, EPHA2, ARAF, TNN, TP53, P2RX7, PCDH15, PDE4DIP, POU5F1B, COL3A1, STK31, STK25, GUCY2C, GRIA3, KSR2, TEC, ETV1, RUNX2, CREB3L2, NCAM1,
PAPPA, NEK3, EGF, MAP3K14, MAML2, FGFR3, FOXP1, TGFB2, NPRL2, SEPTIN9, VEGFC, NSD2, IL17RD, TAOK3, TNRC6B, HIF1A, MYLK, MYH9, CAMK2A, MSH3, CEP43, AKAP12, PTCH2, HNF1A, TFEB,
TRIM33, SOX2, NR1H2, PDGFRA, PRKCA, PIK3C2G, FLI1, NCOA3, FMN2, ITPR2, PDGFA, ADGRG4, MAML3, ADAM28, ZBTB16, FGFR4, HSP90B1, PRKDC, TRRAP, SMARCA4, TTN, AKAP6, GNAS, JAK1, ILK,
BMP2K, CCDC170, OBSCN, BAP1, CLTCL1, PDGFRB, MYD88

Gene set: MOLM6
Human chronic myeloid leukemia in blast crisis cell line; established from the peripheral blood of a 44-year-old man with Philadelphia chromosome-positive chronic myeloid leukemia (CML) in blast crisis in 1992. (BRENDA Tissue and Enzyme Source Ontology, BTO_0004177)
